Organism: Homo sapiens
Source: ChEA3, ARCHS4 co-expression library
Content: the 300 genes whose expression follows the factor's most closely across public RNA-seq samples

Co-expressed genes (300):
TMEM259, SNRNP70, LENG8, CLASRP, PRRC2A, ACIN1, SRRM2, CIC, PBX2, GIGYF1, MAPK8IP3, CPSF1, SBF1, ANAPC2, ARFGAP1, DCAF15, BAG6, ATXN7L3, TAOK2, U2AF2, SF3A2, INPPL1, NEURL4, PPP6R1, ACAP3,
KDM5C, PPP1R12C, PRKCSH, DNM2, UPF1, SYMPK, ATN1, CSNK1G2, KMT2B, XAB2, STK11, MINK1, INTS1, FAM193B, REXO1, PPP1R9B, MTA1, OGFR, ATXN2L, BTBD2, LDB1, MIB2, FBRS, SREBF2, PRR12,
ZMIZ2, PKN1, FBXL19, STRN4, PLCG1, HIRA, EEF2, SART1, HNRNPL, SF1, MOGS, SCRIB, SMG5, PKD1P1, ZNF865, GRK2, CIZ1, PRRC2B, EDC4, PTOV1, SYNGAP1, TLE5, SGSM2, SUPT6H, CLCN7,
ERF, SH3GLB2, ZNF512B, FBRSL1, ILF3, KIFC2, NELFB, MAZ, INO80E, ATP13A1, USP19, PCNX3, TELO2, ZSWIM8, SRRT, SCAF1, HNRNPUL1, MED25, ULK1, TAF1C, MLLT6, UBTF, ZNF598, PTPN23, CHD3,
DAZAP1, CHERP, RHOT2, GAK, KMT2D, ABHD17A, ARHGEF2, AKT1, PHRF1, TRIM28, CNOT3, MARK2, RNF40, ZC3H7B, NDOR1, PLEKHM2, GNB2, ENGASE, ABCA7, PFKL, RAVER1, ZNF768, HDAC10, UBALD1, WDTC1,
MYO9B, GTF3C1, DVL1, CCAR2, NACC1, TMEM63B, EML3, TYK2, MLLT1, FBXW5, GSK3A, NUCB1, TAF15, DUS1L, POLRMT, NOP53, SBNO2, SH3BP5L, CABIN1, CAPN15, PITPNM1, SKI, SDF4, REPIN1, EHBP1L1,
SKIC2, HDAC7, SAFB, POM121, HNRNPUL2-BSCL2, PNPLA6, ADD1, FUS, TSC2, TNRC18, H1-10, DOT1L, NCOR2, MAP2K2, CARM1, LSM14B, ZDHHC8, CLUH, RNF44, RPL23AP42, WASH2P, DENND4B, TNK2, CMTR1, CPSF7,
DPP7, GANAB, MXD4, BSG, NUMA1, DGCR2, MAN2C1, B4GALNT4, GCN1, TUBGCP6, LZTS2, UBA1, TNPO2, SEC16A, PLXNB2, RAB35, PRPF19, SMARCA4, PSMD3, SEPTIN9, WIZ, WDR6, AP3D1, LMF2, GDI1,
LONP1, GLYR1, LEMD2, GNB1, DNAJB2, TRAF7, NOP9, GRINA, DVL3, IRF2BP1, ARHGEF1, PIP5K1C, VARS1, KAT2A, MTA2, TCF3, NBEAL2, AKAP17A, TBC1D9B, PKD1, HDAC5, CHTF18, DGKZ, PILRB, RALGDS,
HCFC1, UBR4, ACADVL, SUN2, NPIPA1, SUGP2, SRCAP, ATAD3A, NMTRS-TGA3-1, IGHD1-1, IGHD1-14, IGHD1-20, IGHD1-26, IGHD1-7, IGHD1OR15-1A, IGHD1OR15-1B, IGHD2-21, IGHD4-11, IGHD4-17, IGHD4-23, IGHD4-4, IGHD4OR15-4A, IGHD4OR15-4B, IGHD5-12, IGHD5-18,
IGHD5-24, IGHD5-5, IGHD5OR15-5A, IGHD5OR15-5B, IGHD6-13, IGHD6-19, IGHD6-25, IGHD6-6, IGHD7-27, IGHVIII-22-2, TRBD1, TRDD1, TRDD2, TRDD3, TRIM60P10Y, GTPBP1, ELOCP4, WDR81, GOLGA2P7, TSPY21P, ARHGEF11, WASH6P, PIEZO1, MED15, ELOCP13,
MAP7D1, ZBTB7B, USP5, IGHD3OR15-3A, IGHD3OR15-3B, KRTAP5-14P, KLC2, YWHAEP2, SNAPC4, ZNF787, TSPY16P, ARHGDIA, CSNK1D, LRCH4, MTND3P3, GIT1, DNAJC5, TEPSIN, INCENP, PRKACA, SIN3B, ZNF777, ARHGAP4, CLPTM1, RAPGEF1

Transcription factor: AKAP8L (A-kinase anchoring protein 8 like)
